# Contracture of joint of hand

Organism: Homo sapiens
Source: Enrichr library DisGeNET
Set type: genes associated with a disease
Resource: https://www.disgenet.org

Genes (39):
ALG3 ALX3 AMER1 BCOR CCBE1 CDH3 CNTN1 COL11A1 ECEL1 ERCC6 EZH2 FGFR3 FHL1 FLVCR1 GTF2H5 HOXD13 HSPG2 LARGE1 MED12 MYH3 NAA10 ORC1 PEX5 PHGDH PIEZO2
PIGL PLEKHG5 POR PQBP1 RAB23 ROR2 SCARF2 SKI TBX15 TGFBR2 TP63 UROS WDR73 ZNF592
